Thyroid_gland (part 4 of 4)
Homo sapiens, Enrichr library Jensen TISSUES

Set type: genes or proteins expressed in a tissue or cell type
Resource: http://tissues.jensenlab.org/

Genes, continued:
SLC14A1 SLC15A2 SLC15A3 SLC15A4 SLC16A1 SLC16A10 SLC16A12 SLC16A13 SLC16A14 SLC16A2 SLC16A3 SLC16A4 SLC16A5 SLC16A6 SLC16A7 SLC16A9 SLC17A2 SLC17A3 SLC17A4 SLC17A5 SLC17A8 SLC18A2 SLC18A3 SLC18B1 SLC19A1
SLC19A2 SLC19A3 SLC1A1 SLC1A3 SLC1A4 SLC1A5 SLC1A7 SLC20A1 SLC20A2 SLC22A12 SLC22A14 SLC22A15 SLC22A17 SLC22A23 SLC22A5 SLC22A7 SLC22A9 SLC23A1 SLC23A2 SLC24A1 SLC24A2 SLC24A3 SLC24A4 SLC25A1 SLC25A10
SLC25A11 SLC25A12 SLC25A13 SLC25A14 SLC25A15 SLC25A16 SLC25A17 SLC25A18 SLC25A19 SLC25A2 SLC25A20 SLC25A21 SLC25A22 SLC25A23 SLC25A24 SLC25A25 SLC25A26 SLC25A27 SLC25A28 SLC25A29 SLC25A3 SLC25A30 SLC25A32 SLC25A33 SLC25A35
SLC25A36 SLC25A37 SLC25A38 SLC25A39 SLC25A4 SLC25A40 SLC25A41 SLC25A42 SLC25A43 SLC25A44 SLC25A45 SLC25A46 SLC25A47 SLC25A48 SLC25A5 SLC25A51 SLC25A53 SLC25A6 SLC26A11 SLC26A2 SLC26A4 SLC26A6 SLC26A7 SLC26A9 SLC27A1
SLC27A2 SLC27A3 SLC27A4 SLC27A5 SLC28A1 SLC29A1 SLC29A2 SLC29A3 SLC29A4 SLC2A1 SLC2A10 SLC2A13 SLC2A2 SLC2A3 SLC2A4 SLC2A4RG SLC2A5 SLC2A8 SLC2A9 SLC30A1 SLC30A2 SLC30A4 SLC30A5 SLC30A6 SLC30A7
SLC30A8 SLC30A9 SLC31A1 SLC31A2 SLC32A1 SLC33A1 SLC33A2 SLC34A1 SLC34A2 SLC35A1 SLC35A2 SLC35A3 SLC35A4 SLC35A5 SLC35B1 SLC35B2 SLC35B3 SLC35B4 SLC35C1 SLC35D1 SLC35D2 SLC35D4 SLC35E1 SLC35E2A SLC35E2B
SLC35E3 SLC35F1 SLC35F2 SLC35F5 SLC35F6 SLC35G1 SLC35G2 SLC35H1 SLC36A1 SLC36A4 SLC37A1 SLC37A2 SLC37A3 SLC38A1 SLC38A10 SLC38A11 SLC38A12 SLC38A2 SLC38A5 SLC38A6 SLC38A7 SLC38A9 SLC39A1 SLC39A10 SLC39A11
SLC39A13 SLC39A14 SLC39A2 SLC39A3 SLC39A4 SLC39A6 SLC39A7 SLC39A8 SLC39A9 SLC3A1 SLC3A2 SLC40A1 SLC41A1 SLC41A2 SLC41A3 SLC43A1 SLC43A2 SLC43A3 SLC44A1 SLC44A2 SLC44A3 SLC45A4 SLC46A1 SLC46A3 SLC47A1
SLC47A2 SLC48A1 SLC49A3 SLC49A4 SLC4A1 SLC4A11 SLC4A1AP SLC4A2 SLC4A3 SLC4A4 SLC4A5 SLC4A7 SLC50A1 SLC51A SLC52A2 SLC52A3 SLC5A11 SLC5A12 SLC5A3 SLC5A5 SLC5A6 SLC61A1 SLC66A1 SLC66A1LP SLC66A2
SLC66A3 SLC67A1 SLC67A2 SLC68A1 SLC6A1 SLC6A12 SLC6A13 SLC6A14 SLC6A17 SLC6A6 SLC6A8 SLC6A9 SLC71A1 SLC71A2 SLC71A3P SLC75A1 SLC7A1 SLC7A10 SLC7A11 SLC7A2 SLC7A5 SLC7A6 SLC7A6OS SLC7A7 SLC7A8
SLC8A1 SLC8A2 SLC8B1 SLC9A1 SLC9A6 SLC9A7 SLC9A8 SLC9A9 SLC9B2 SLC9D1 SLCO1C1 SLCO2A1 SLCO2B1 SLCO3A1 SLCO4A1 SLCO4C1 SLCO6A1 SLF1 SLF2 SLFN11 SLFN12 SLFN13 SLFN14 SLFN5 SLIRP
SLIRP-OT1 SLIT1 SLIT2 SLIT3 SLITRK5 SLITRK6 SLK SLMAP SLN SLPI SLTM SLU7 SLX1B SLX4 SLX4IP SMAD1 SMAD2 SMAD3 SMAD4 SMAD5 SMAD6 SMAD7 SMAD9 SMAGP SMAP1
SMAP2 SMARCA1 SMARCA2 SMARCA4 SMARCA5 SMARCAD1 SMARCAL1 SMARCB1 SMARCC1 SMARCC2 SMARCD1 SMARCD2 SMARCD3 SMARCE1 SMC1A SMC2 SMC3 SMC4 SMC5 SMC6 SMCO1 SMCO4 SMCR8 SMDT1 SMG1
SMG5 SMG6 SMG7 SMG8 SMG9 SMIM10 SMIM11 SMIM14 SMIM15 SMIM19 SMIM20 SMIM24 SMIM29 SMIM5 SMIM7 SMIM8 SMN1 SMN2 SMNDC1 SMO SMOC1 SMOC2 SMOX SMPD1 SMPD2
SMPD3 SMPD4 SMPDL3A SMPDL3B SMR3A SMR3B SMS SMTN SMTNL1 SMTNL2 SMU1 SMUG1 SMURF1 SMURF2 SMYD2 SMYD3 SMYD4 SMYD5 SNAI1 SNAI2 SNAP23 SNAP29 SNAP47 SNAP91 SNAPC1
SNAPC2 SNAPC3 SNAPC4 SNAPC5 SNAPIN SNCA SNCG SND1 SNED1 SNF8 SNHG32 SNIP1 SNN SNRK SNRNP200 SNRNP25 SNRNP27 SNRNP35 SNRNP40 SNRNP48 SNRNP70 SNRPA SNRPA1 SNRPB SNRPB2
SNRPC SNRPD1 SNRPD2 SNRPD3 SNRPE SNRPF SNRPG SNRPN SNTA1 SNTB1 SNTB2 SNTG2 SNU13 SNUPN SNURF SNW1 SNX1 SNX10 SNX11 SNX12 SNX13 SNX14 SNX15 SNX16 SNX17
SNX18 SNX19 SNX2 SNX21 SNX22 SNX24 SNX25 SNX27 SNX29 SNX3 SNX30 SNX32 SNX33 SNX4 SNX5 SNX6 SNX7 SNX8 SNX9 SOAT1 SOBP SOCS2 SOCS3 SOCS4 SOCS5
SOCS6 SOCS7 SOD1 SOD2 SOD3 SON SORBS1 SORBS2 SORBS3 SORCS1 SORCS2 SORD SORL1 SORT1 SOS1 SOS2 SOST SOSTDC1 SOWAHB SOWAHC SOX12 SOX13 SOX15 SOX4 SOX5
SOX6 SOX7 SOX9 SP1 SP100 SP110 SP140 SP140L SP2 SP3 SP4 SP8 SP9 SPA17 SPACA9 SPAG1 SPAG16 SPAG17 SPAG4 SPAG5 SPAG7 SPAG8 SPAG9 SPANXB1 SPANXC
SPANXD SPANXN4 SPARC SPARCL1 SPART SPAST SPATA16 SPATA17 SPATA18 SPATA2 SPATA20 SPATA24 SPATA25 SPATA2L SPATA31F1 SPATA31G1 SPATA33 SPATA4 SPATA6 SPATA6L SPATA7 SPATA9 SPATC1 SPATC1L SPATS2
SPATS2L SPC25 SPCS1 SPCS2 SPCS3 SPDL1 SPDYA SPECC1 SPEF2 SPEG SPEN SPG11 SPG21 SPG7 SPHAR SPHK1 SPHK2 SPHKAP SPI1 SPICE1 SPIDR SPIN1 SPIN2B SPIN3 SPIN4
SPINDOC SPINK4 SPINK5 SPINK6 SPINK8 SPINK9 SPINT1 SPINT2 SPIRE1 SPIRE2 SPMIP4 SPMIP5 SPMIP7 SPMIP8 SPNS1 SPNS2 SPOCK1 SPOCK2 SPON2 SPOP SPOPL SPOUT1 SPP1 SPPL2A SPPL3
SPR SPRED1 SPRED2 SPRING1 SPRTN SPRY1 SPRY2 SPRY4 SPRYD3 SPRYD4 SPRYD7 SPSB1 SPSB3 SPTAN1 SPTB SPTBN1 SPTBN4 SPTLC1 SPTLC2 SPTLC3 SPTSSA SPTY2D1 SPX SPZ1 SQLE
SQOR SQSTM1 SRA1 SRBD1 SRC SRCAP SRD5A1 SRD5A3 SREBF1 SREBF2 SREK1 SREK1IP1 SRF SRFBP1 SRGAP1 SRGAP2 SRGAP3 SRGN SRI SRL SRM SRP14 SRP19 SRP54 SRP68
SRP72 SRP9 SRPK1 SRPK2 SRPK3 SRPRA SRPRB SRPX SRR SRRD SRRM1 SRRM2 SRRT SRSF1 SRSF10 SRSF11 SRSF12 SRSF2 SRSF3 SRSF4 SRSF5 SRSF6 SRSF7 SRSF9 SS18
SS18L1 SS18L2 SSB SSBP1 SSBP2 SSBP3 SSBP4 SSC4D SSC5D SSH1 SSH2 SSH3 SSNA1 SSPN SSR1 SSR2 SSR3 SSR4 SSRP1 SSTR1 SSU72 SSX1 SSX2 SSX2B SSX2IP
SSX3 SSX4 SSX5 ST13 ST14 ST18 ST20 ST3GAL1 ST3GAL2 ST3GAL3 ST3GAL4 ST3GAL5 ST3GAL6 ST6GAL1 ST6GAL2 ST6GALNAC2 ST6GALNAC3 ST6GALNAC4 ST6GALNAC6 ST7 ST7-OT4 ST7L ST8SIA1 ST8SIA4 ST8SIA5
ST8SIA6 STAB1 STAB2 STAG1 STAG2 STAG3 STAM STAM2 STAMBP STAMBPL1 STAP2 STAR STARD10 STARD13 STARD3 STARD3NL STARD4 STARD5 STARD7 STARD8 STAT1 STAT2 STAT3 STAT4 STAT5A
STAT5B STAT6 STATH STAU1 STAU2 STC1 STC2 STEAP1 STEAP2 STEAP3 STEAP4 STEEP1 STIM1 STIM2 STING1 STIP1 STK10 STK11 STK11IP STK16 STK17A STK17B STK25 STK26 STK32A
STK32B STK32C STK33 STK35 STK36 STK38 STK38L STK39 STK4 STK40 STKLD1 STMN1 STMN3 STN1 STOM STOML1 STOML2 STON1 STON2 STOX1 STOX2 STPG1 STPG4 STRA13 STRA6
STRADB STRAP STRBP STRC STRIP1 STRN STRN3 STRN4 STS STT3A STT3B STUB1 STX10 STX11 STX12 STX16 STX17 STX18 STX19 STX1A STX2 STX3 STX4 STX5 STX6
STX7 STX8 STXBP1 STXBP2 STXBP3 STXBP4 STXBP5 STXBP5L STXBP6 STYX STYXL1 SUB1 SUCLA2 SUCLG1 SUCLG2 SUCNR1 SUCO SUDS3 SUFU SUGCT SUGP1 SUGP2 SUGT1 SULF1 SULF2
SULT1A1 SULT1A2 SULT1A4 SULT1C2 SULT1C3 SULT1C4 SULT4A1 SUMF1 SUMF2 SUMO1 SUMO2 SUMO3 SUMO4 SUN1 SUN2 SUOX SUPT16H SUPT20H SUPT3H SUPT4H1 SUPT5H SUPT6H SUPT7L SUPV3L1 SURF1
SURF2 SURF4 SURF6 SUSD1 SUSD2 SUSD3 SUSD4 SUSD5 SUSD6 SUV39H1 SUV39H2 SUZ12 SV2A SV2C SVBP SVIL SVIP SWAP70 SWI5 SWSAP1 SWT1 SYAP1 SYBU SYCE2 SYCE3
SYCN SYCP2 SYCP2L SYCP3 SYDE1 SYDE2 SYF2 SYK SYMPK SYN1 SYNC SYNCRIP SYNDIG1 SYNE1 SYNE2 SYNE3 SYNGR1 SYNGR2 SYNGR3 SYNGR4 SYNJ1 SYNJ2 SYNJ2BP SYNM SYNPO
SYNPO2 SYNRG SYPL1 SYPL2 SYT11 SYT13 SYT14 SYT15 SYT17 SYT2 SYT4 SYT7 SYT8 SYT9 SYTL1 SYTL2 SYTL3 SYTL4 SYVN1 SZRD1 SZT2 TAB1 TAB2 TAB3 TACC1
TACC2 TACC3 TACO1 TACSTD2 TADA1 TADA2A TADA2B TADA3 TAF1 TAF10 TAF11 TAF12 TAF13 TAF15 TAF1A TAF1B TAF1C TAF1D TAF2 TAF3 TAF4 TAF4B TAF5 TAF5L TAF6
TAF6L TAF7 TAF8 TAF9 TAF9B TAFA2 TAFA4 TAFA5 TAFAZZIN TAGAP TAGLN TAGLN2 TAL1 TALDO1 TAMALIN TAMM41 TANC1 TANC2 TANGO2 TANGO6 TANK TAOK1 TAOK2 TAOK3 TAP1
TAPBP TAPBPL TAPT1 TARBP1 TARBP2 TARDBP TARS1 TARS2 TARS3 TAS1R3 TASL TASOR TASOR2 TASP1 TATDN1 TATDN2 TATDN3 TAX1BP1 TAX1BP3 TBC1D1 TBC1D10A TBC1D10B TBC1D10C TBC1D12 TBC1D13
TBC1D14 TBC1D15 TBC1D16 TBC1D17 TBC1D19 TBC1D2 TBC1D20 TBC1D22A TBC1D22B TBC1D23 TBC1D24 TBC1D25 TBC1D2B TBC1D3 TBC1D30 TBC1D31 TBC1D32 TBC1D3C TBC1D3F TBC1D4 TBC1D5 TBC1D7 TBC1D8 TBC1D8B TBC1D9
TBC1D9B TBCA TBCB TBCC TBCCD1 TBCD TBCE TBCEL TBCK TBK1 TBKBP1 TBL1X TBL1XR1 TBL2 TBL3 TBP TBPL1 TBX2 TBX21 TBX22 TBX3 TBX5 TBXAS1 TC2N TCAF1
TCAF2 TCAIM TCAP TCEA1 TCEA2 TCEA3 TCEAL1 TCEAL2 TCEAL3 TCEAL4 TCEAL5 TCEAL7 TCEAL8 TCEAL9 TCEANC TCEANC2 TCERG1 TCERG1L TCF12 TCF15 TCF19 TCF20 TCF25 TCF3 TCF4
TCF7 TCF7L1 TCF7L2 TCFL5 TCHP TCIM TCIRG1 TCL1A TCN1 TCN2 TCOF1 TCP1 TCP10L TCP10L2 TCP11L1 TCP11L2 TCTA TCTN1 TCTN2 TCTN3 TDG TDP1 TDP2 TDRD10 TDRD15
TDRD3 TDRD6 TDRD7 TDRD9 TDRKH TDRP TEAD1 TEAD2 TEAD3 TEAD4 TEC TECPR1 TECPR2 TECR TECRL TEDC1 TEDC2 TEF TEFM TEK TEKT2 TEKT3 TEKT4 TELO2 TENM1
TENM2 TENM3 TENM4 TENT2 TENT4A TENT4B TENT5A TENT5B TENT5C TEP1 TEPSIN TERB1 TERF1 TERF2 TERF2IP TERT TES TESC TESK1 TESK2 TET1 TET2 TET3 TEX10 TEX2
TEX261 TEX264 TEX30 TEX35 TEX56P TEX9 TFAM TFAP2B TFAP2C TFAP4 TFB1M TFB2M TFCP2 TFCP2L1 TFDP1 TFDP2 TFE3 TFEB TFF1 TFF3 TFG TFIP11 TFPI TFPI2 TFPT
TFRC TG TGDS TGFA TGFB1 TGFB1I1 TGFB2 TGFB3 TGFBI TGFBR1 TGFBR2 TGFBR3 TGFBRAP1 TGIF1 TGIF2 TGM1 TGM2 TGM3 TGM6 TGM7 TGOLN2 TGS1 THADA THAP1 THAP10
THAP11 THAP12 THAP2 THAP3 THAP4 THAP5 THAP6 THAP7 THAP8 THAP9 THBD THBS1 THBS2 THBS3 THBS4 THEM4 THEM6 THEMIS THEMIS2 THG1L THNSL1 THNSL2 THOC1 THOC2 THOC3
THOC5 THOC6 THOC7 THOP1 THRA THRAP3 THRB THRSP THSD1 THSD4 THSD7A THUMPD1 THUMPD2 THUMPD3 THY1 THYN1 TIA1 TIAL1 TIAM1 TIAM2 TICAM1 TICAM2 TIE1 TIFA TIGAR
TIGD1 TIGD2 TIGD4 TIGD5 TIGD6 TIGD7 TIMCC TIMELESS TIMM10 TIMM10B TIMM13 TIMM17A TIMM17B TIMM21 TIMM22 TIMM23B TIMM29 TIMM44 TIMM50 TIMM8A TIMM8B TIMM9 TIMMDC1 TIMP1 TIMP2
TIMP3 TIMP4 TINAG TINAGL1 TINF2 TIPARP TIPE1 TIPE3 TIPIN TIPRL TIRAP TJAP1 TJP1 TJP2 TJP3 TK1 TK2 TKFC TKT TLCD1 TLCD3A TLCD3B TLCD4 TLCD5 TLE1
TLE2 TLE3 TLE4 TLE5 TLE6 TLK1 TLK2 TLN1 TLN2 TLNRD1 TLR1 TLR2 TLR3 TLR4 TLR5 TM2D1 TM2D2 TM2D3 TM4SF1 TM4SF18 TM4SF4 TM6SF1 TM6SF2 TM7SF2 TM7SF3
TM9SF1 TM9SF2 TM9SF3 TM9SF4 TMA16 TMA7 TMBIM1 TMBIM4 TMBIM6 TMC4 TMC5 TMC6 TMC8 TMCC1 TMCC3 TMCO1 TMCO4 TMCO6 TMED1 TMED10 TMED2 TMED3 TMED4 TMED5 TMED6
TMED8 TMED9 TMEFF2 TMEM100 TMEM101 TMEM102 TMEM105 TMEM106A TMEM106B TMEM106C TMEM107 TMEM108 TMEM109 TMEM11 TMEM115 TMEM116 TMEM117 TMEM119 TMEM120B TMEM123 TMEM126A TMEM126B TMEM127 TMEM128 TMEM129
TMEM130 TMEM131 TMEM131L TMEM132B TMEM132E-DT TMEM134 TMEM135 TMEM138 TMEM139 TMEM140 TMEM141 TMEM143 TMEM144 TMEM147 TMEM14A TMEM14B TMEM14C TMEM150A TMEM150C TMEM151B TMEM154 TMEM160 TMEM161A TMEM161B TMEM163
TMEM164 TMEM165 TMEM167A TMEM167B TMEM168 TMEM169 TMEM17 TMEM170A TMEM170B TMEM171 TMEM174 TMEM175 TMEM176A TMEM176B TMEM177 TMEM178A TMEM179B TMEM18 TMEM181 TMEM182 TMEM183A TMEM184B TMEM184C TMEM185A TMEM186
TMEM187 TMEM192 TMEM196 TMEM198 TMEM200A TMEM201 TMEM203 TMEM204 TMEM205 TMEM208 TMEM209 TMEM212 TMEM214 TMEM215 TMEM216 TMEM218 TMEM219 TMEM220 TMEM222 TMEM223 TMEM229B TMEM230 TMEM231 TMEM232 TMEM233
TMEM234 TMEM237 TMEM242 TMEM243 TMEM245 TMEM248 TMEM25 TMEM252 TMEM253 TMEM254 TMEM255B TMEM256 TMEM258 TMEM259 TMEM26 TMEM260 TMEM263 TMEM267 TMEM268 TMEM273 TMEM31 TMEM33 TMEM35B TMEM37 TMEM38A
TMEM38B TMEM39A TMEM39B TMEM41A TMEM41B TMEM42 TMEM43 TMEM44 TMEM45A TMEM45B TMEM47 TMEM50A TMEM50B TMEM51 TMEM51-AS2 TMEM53 TMEM54 TMEM59 TMEM59L TMEM60 TMEM62 TMEM63A TMEM63B TMEM63C TMEM64
TMEM65 TMEM67 TMEM68 TMEM69 TMEM70 TMEM71 TMEM74B TMEM79 TMEM80 TMEM82 TMEM86A TMEM86B TMEM87A TMEM87B TMEM88 TMEM8B TMEM9 TMEM92 TMEM94 TMEM97 TMEM98 TMEM9B TMF1 TMIE TMLHE
TMOD1 TMOD2 TMOD3 TMPO TMPRSS11A TMPRSS13 TMPRSS15 TMPRSS2 TMPRSS3 TMSB10 TMSB15A TMSB4X TMSB4Y TMT1A TMT1B TMTC1 TMTC2 TMTC3 TMTC4 TMUB1 TMUB2 TMX1 TMX2 TMX3 TMX4
TNC TNFAIP1 TNFAIP2 TNFAIP3 TNFAIP8 TNFRSF10A TNFRSF10B TNFRSF10C TNFRSF10D TNFRSF11A TNFRSF11B TNFRSF12A TNFRSF13C TNFRSF14 TNFRSF19 TNFRSF1A TNFRSF1B TNFRSF21 TNFRSF25 TNFSF10 TNFSF11 TNFSF12 TNFSF13B TNFSF4 TNFSF9
TNIK TNIP1 TNIP2 TNIP3 TNK1 TNK2 TNKS TNKS2 TNN TNNC1 TNNC2 TNNI1 TNNI2 TNNI3K TNNT1 TNNT2 TNNT3 TNPO1 TNPO2 TNPO3 TNRC18 TNRC6A TNRC6C TNS1 TNS2
TNS3 TNS4 TOB1 TOB2 TOE1 TOGARAM1 TOGARAM2 TOLLIP TOM1 TOM1L1 TOM1L2 TOMM20 TOMM20L TOMM22 TOMM34 TOMM40 TOMM40L TOMM5 TOMM6 TOMM7 TOMM70 TOP1 TOP1MT TOP2A TOP2B
TOP3A TOP6BL TOPBP1 TOPORS TOR1A TOR1AIP1 TOR1AIP2 TOR1B TOR2A TOR3A TOR4A TOX2 TOX4 TP53 TP53BP1 TP53BP2 TP53I11 TP53I13 TP53I3 TP53INP1 TP53INP2 TP53RK TP53TG3C TPBG TPCN1
TPCN2 TPD52 TPD52L1 TPD52L2 TPGS2 TPI1 TPK1 TPM1 TPM2 TPM3 TPM4 TPMT TPO TPP1 TPP2 TPPP TPPP3 TPR TPRA1 TPRG1 TPRG1L TPRKB TPRN TPST1 TPST2
TPT1 TRA2A TRA2B TRABD TRADD TRAF1 TRAF2 TRAF3 TRAF3IP2 TRAF3IP3 TRAF4 TRAF5 TRAF6 TRAF7 TRAFD1 TRAIP TRAK1 TRAK2 TRAM1 TRAM1L1 TRAM2 TRANK1 TRAP1 TRAPPC1 TRAPPC10
TRAPPC11 TRAPPC12 TRAPPC13 TRAPPC14 TRAPPC2 TRAPPC2L TRAPPC3 TRAPPC4 TRAPPC5 TRAPPC6A TRAPPC6B TRAPPC8 TRAPPC9 TRDMT1 TREM2 TRERF1 TREX1 TRH TRIAP1 TRIB1 TRIB2 TRIB3 TRIM11 TRIM13 TRIM14
TRIM16L TRIM17 TRIM2 TRIM21 TRIM22 TRIM23 TRIM24 TRIM25 TRIM28 TRIM3 TRIM32 TRIM33 TRIM35 TRIM37 TRIM38 TRIM41 TRIM44 TRIM45 TRIM47 TRIM5 TRIM51 TRIM52 TRIM54 TRIM56 TRIM58
TRIM59 TRIM61 TRIM62 TRIM63 TRIM65 TRIM66 TRIM68 TRIM69 TRIM7 TRIM72 TRIM73 TRIM8 TRIML2 TRIO TRIOBP TRIP10 TRIP11 TRIP12 TRIP4 TRIP6 TRIQK TRIR TRIT1 TRMO TRMT1
TRMT10A TRMT10B TRMT10C TRMT11 TRMT112 TRMT13 TRMT1L TRMT2A TRMT2B TRMT44 TRMT5 TRMT6 TRMT61A TRMT61B TRMT9B TRMU TRNAU1AP TRNT1 TRO TROAP TRPC1 TRPC4AP TRPC6 TRPM4 TRPM5
TRPM7 TRPS1 TRPT1 TRPV2 TRPV6 TRRAP TRUB1 TRUB2 TSACC TSC1 TSC2 TSC22D1 TSC22D2 TSC22D3 TSC22D4 TSEN15 TSEN2 TSEN34 TSEN54 TSFM TSG101 TSGA10 TSHR TSHZ1 TSHZ3
TSKS TSKU TSLIG1 TSLIG2 TSLIG3A TSLIG3B TSLIG3C TSLP TSN TSNARE1 TSNAX TSPAN1 TSPAN11 TSPAN12 TSPAN13 TSPAN14 TSPAN15 TSPAN16 TSPAN17 TSPAN18 TSPAN19 TSPAN2 TSPAN3 TSPAN31 TSPAN33
TSPAN4 TSPAN5 TSPAN6 TSPAN7 TSPAN8 TSPAN9 TSPO TSPOAP1 TSPYL1 TSPYL2 TSPYL4 TSPYL5 TSPYL6 TSR1 TSR2 TSR3 TSSC4 TSSK3 TST TSTD1 TSTD2 TTBK1 TTBK2 TTC1 TTC12
TTC13 TTC14 TTC16 TTC17 TTC19 TTC21A TTC21B TTC22 TTC23 TTC27 TTC28 TTC3 TTC31 TTC32 TTC33 TTC38 TTC39A TTC39B TTC39C TTC4 TTC5 TTC7A TTC7B TTC8 TTC9
TTC9C TTF1 TTF2 TTI1 TTI2 TTL TTLL1 TTLL11 TTLL12 TTLL13 TTLL4 TTLL5 TTLL7 TTLL8 TTN TTPAL TTR TTYH1 TTYH2 TTYH3 TUB TUBA1A TUBA1B TUBA1C TUBA4A
TUBA8 TUBB TUBB1 TUBB2A TUBB2B TUBB4B TUBB6 TUBB8 TUBD1 TUBE1 TUBG1 TUBG2 TUBGCP2 TUBGCP3 TUBGCP4 TUBGCP5 TUBGCP6 TUFM TUFT1 TULP2 TULP3 TULP4 TUSC1 TUSC2 TUSC3
TUT1 TUT4 TUT7 TWF1 TWF2 TWNK TWSG1 TXLNA TXLNB TXLNG TXN TXN2 TXNDC11 TXNDC12 TXNDC15 TXNDC16 TXNDC17 TXNDC5 TXNDC9 TXNIP TXNL1 TXNL4A TXNL4B TXNRD1 TXNRD2
TXNRD3 TYK2 TYMP TYMS TYMSOS TYRO3 TYROBP TYSND1 TYW1 TYW2 TYW3 TYW5 U2AF1 U2AF1L4 U2AF2 U2SURP UACA UAP1 UAP1L1 UBA1 UBA2 UBA3 UBA5 UBA52 UBA6
UBA7 UBAC1 UBAC2 UBALD1 UBALD2 UBAP1 UBAP2 UBAP2L UBASH3B UBB UBC UBE2A UBE2B UBE2C UBE2D1 UBE2D2 UBE2D3 UBE2D4 UBE2E1 UBE2E2 UBE2E3 UBE2F UBE2G1 UBE2H UBE2I
UBE2J1 UBE2J2 UBE2K UBE2L3 UBE2L6 UBE2M UBE2N UBE2NL UBE2O UBE2Q1 UBE2Q2 UBE2QL1 UBE2R2 UBE2S UBE2T UBE2U UBE2V1 UBE2V2 UBE2W UBE2Z UBE3A UBE3B UBE3C UBE3D UBE4A
UBE4B UBFD1 UBIAD1 UBL3 UBL4A UBL5 UBL7 UBLCP1 UBN1 UBN2 UBOX5 UBP1 UBQLN1 UBQLN2 UBQLN4 UBQLNL UBR1 UBR2 UBR3 UBR4 UBR5 UBR7 UBTD1 UBTD2 UBTF
UBXN1 UBXN10 UBXN11 UBXN2A UBXN2B UBXN4 UBXN6 UBXN7 UCHL1 UCHL3 UCHL5 UCK1 UCK2 UCKL1 UCMA UCP2 UEVLD UFC1 UFD1 UFL1 UFM1 UFSP2 UGCG UGDH UGGT1
UGGT2 UGP2 UGT2A1 UGT2A3 UGT2B10 UGT2B11 UGT2B15 UGT2B17 UGT2B28 UGT2B4 UGT2B7 UGT8 UHMK1 UHRF2 UIMC1 ULBP1 ULBP3 ULK1 ULK2 ULK3 ULK4 UMODL1-AS1 UMPS UNC119 UNC119B
UNC13A UNC13B UNC13C UNC13D UNC45A UNC50 UNC5B UNC5C UNC5D UNC80 UNC93B1 UNG UNK UPF1 UPF2 UPF3A UPF3B UPK1A UPK2 UPK3B UPK3BL2 UPP1 UPRT UQCC1 UQCC2
UQCC3 UQCC4 UQCC5 UQCC6 UQCR10 UQCR11 UQCRB UQCRC1 UQCRC2 UQCRFS1 UQCRH UQCRQ URB1 URB2 URGCP URI1 URM1 UROD UROS USB1 USE1 USF1 USF2 USF3 USH1G
USHBP1 USO1 USP1 USP10 USP11 USP12 USP13 USP14 USP15 USP16 USP17L10 USP17L13 USP17L15 USP17L18 USP17L2 USP17L20 USP17L21 USP18 USP19 USP2 USP20 USP21 USP22 USP24 USP25
USP28 USP3 USP30 USP31 USP32 USP33 USP34 USP35 USP36 USP37 USP38 USP39 USP4 USP40 USP42 USP43 USP45 USP46 USP47 USP48 USP49 USP5 USP53 USP54 USP6NL
USP7 USP8 USP9X USPL1 UST UTP11 UTP14A UTP14C UTP15 UTP18 UTP20 UTP23 UTP25 UTP3 UTP4 UTP6 UTRN UVRAG UVSSA UXS1 UXT VAC14 VAMP1 VAMP2 VAMP3
VAMP4 VAMP5 VAMP7 VAMP8 VANGL1 VANGL2 VAPA VAPB VASH1 VASN VASP VAT1 VAV2 VAV3 VBP1 VCAM1 VCAN VCF1 VCF2 VCL VCP VCPIP1 VCPKMT VCY1B VDAC1
VDAC2 VDAC3 VEGFA VEGFB VEGFC VEPH1 VEZF1 VEZT VGF VGLL3 VGLL4 VHL VIL1 VILL VIM VIPAS39 VIPR1 VIPR2 VIRMA VIT VKORC1 VKORC1L1 VLDLR VMA12 VMA21
VMA22 VMAC VMP1 VN1R2 VOPP1 VPS13A VPS13B VPS13C VPS13D VPS16 VPS18 VPS25 VPS26A VPS26B VPS26C VPS28 VPS29 VPS33A VPS33B VPS35 VPS35L VPS36 VPS37A VPS37B VPS37C
VPS39 VPS41 VPS45 VPS4A VPS4B VPS50 VPS51 VPS52 VPS53 VPS54 VPS72 VPS8 VPS9D1 VRK1 VRK2 VRK3 VSIG1 VSIG10 VSIG2 VSIG4 VSIR VSTM4 VSTM5 VTA1 VTI1A
VTI1B VWA1 VWA3A VWA3B VWA5A VWA8 VWCE VWDE VWF VXN WAC WAPL WARS1 WARS2 WAS WASF1 WASF2 WASF3 WASH4P WASHC2A WASHC3 WASHC4 WASHC5 WASL WBP1
WBP11 WBP1L WBP2 WBP4 WDCP WDFY1 WDFY2 WDFY3 WDPCP WDR1 WDR11 WDR12 WDR13 WDR17 WDR18 WDR19 WDR20 WDR24 WDR25 WDR26 WDR27 WDR3 WDR31 WDR33 WDR35
WDR36 WDR37 WDR4 WDR41 WDR43 WDR44 WDR45 WDR45B WDR46 WDR47 WDR48 WDR5 WDR53 WDR54 WDR55 WDR59 WDR5B WDR6 WDR64 WDR7 WDR70 WDR72 WDR73 WDR74 WDR75
WDR76 WDR77 WDR81 WDR82 WDR83 WDR83OS WDR86 WDR89 WDR90 WDR91 WDR93 WDSUB1 WDTC1 WEE1 WEE2 WFDC2 WFIKKN2 WFS1 WHAMM WHRN WIF1 WIPF1 WIPF2 WIPF3 WIPI1
WIPI2 WIZ WLS WNK1 WNK2 WNK4 WNT10A WNT10B WNT11 WNT3A WNT4 WNT5A WNT7A WNT8A WRAP53 WRAP73 WRN WRNIP1 WSB1 WSB2 WSCD1 WSCD2 WT1 WTAP WTIP
WWC1 WWC2 WWC3 WWOX WWP1 WWP2 WWTR1 XAB2 XAF1 XAGE2 XAGE3 XAGE5 XBP1 XCR1 XG XIAP XKR4 XKR8 XKR9 XPA XPC XPNPEP1 XPNPEP3 XPO1 XPO4
XPO5 XPO6 XPO7 XPOT XPR1 XRCC1 XRCC3 XRCC4 XRCC5 XRCC6 XRN1 XRN2 XRRA1 XTBD1 XXYLT1 XYLT1 XYLT2 YA011 YAE1 YAF2 YAP1 YARS1 YARS2 YBEY YBX1
YBX2 YBX3 YDJC YEATS2 YEATS4 YES1 YIF1A YIF1B YIPF1 YIPF2 YIPF3 YIPF4 YIPF5 YIPF6 YJU2 YJU2B YKT6 YLPM1 YME1L1 YOD1 YP021 YPEL1 YPEL2 YPEL3 YPEL5
YQ037 YRDC YS003 YTHDC1 YTHDC2 YTHDF1 YTHDF2 YU007 YWHAB YWHAE YWHAG YWHAH YWHAQ YWHAZ YY1 YY1AP1 ZBED1 ZBED10P ZBED11 ZBED2 ZBED3 ZBED4 ZBED5 ZBED8 ZBED8L
ZBTB1 ZBTB10 ZBTB11 ZBTB14 ZBTB16 ZBTB17 ZBTB18 ZBTB2 ZBTB20 ZBTB21 ZBTB22 ZBTB24 ZBTB25 ZBTB26 ZBTB3 ZBTB32 ZBTB33 ZBTB34 ZBTB35 ZBTB37 ZBTB38 ZBTB39 ZBTB4 ZBTB40 ZBTB41
ZBTB42 ZBTB43 ZBTB44 ZBTB45 ZBTB46 ZBTB47 ZBTB48 ZBTB49 ZBTB5 ZBTB6 ZBTB7A ZBTB7B ZBTB7C ZBTB8A ZBTB9 ZC2HC1A ZC2HC1C ZC3H10 ZC3H11A ZC3H12A ZC3H12B ZC3H12C ZC3H12D ZC3H13 ZC3H14
ZC3H15 ZC3H18 ZC3H3 ZC3H4 ZC3H6 ZC3H7A ZC3H7B ZC3H8 ZC3HAV1 ZC3HAV1L ZC3HC1 ZC4H2 ZCCHC10 ZCCHC14 ZCCHC17 ZCCHC2 ZCCHC24 ZCCHC3 ZCCHC4 ZCCHC7 ZCCHC8 ZCCHC9 ZCRB1 ZCWPW1 ZCWPW2
ZDBF2 ZDHHC1 ZDHHC11 ZDHHC11B ZDHHC12 ZDHHC13 ZDHHC14 ZDHHC15 ZDHHC16 ZDHHC17 ZDHHC18 ZDHHC19 ZDHHC2 ZDHHC20 ZDHHC21 ZDHHC23 ZDHHC24 ZDHHC3 ZDHHC4 ZDHHC5 ZDHHC6 ZDHHC7 ZDHHC8 ZDHHC9 ZEB1
ZEB2 ZER1 ZFAND1 ZFAND2A ZFAND2B ZFAND3 ZFAND4 ZFAND5 ZFAND6 ZFAT ZFC3H1 ZFHX2 ZFHX3 ZFP1 ZFP14 ZFP2 ZFP28 ZFP3 ZFP30 ZFP36 ZFP36L1 ZFP36L2 ZFP37 ZFP41 ZFP42
ZFP62 ZFP64 ZFP69 ZFP82 ZFP90 ZFPL1 ZFPM2 ZFR ZFTRAF1 ZFX ZFYVE1 ZFYVE16 ZFYVE19 ZFYVE21 ZFYVE26 ZFYVE27 ZFYVE28 ZFYVE9 ZGLP1 ZGPAT ZGRF1 ZHX1 ZHX2 ZHX3 ZIC2
ZIC3 ZIK1 ZIM3 ZKSCAN1 ZKSCAN2 ZKSCAN3 ZKSCAN4 ZKSCAN5 ZKSCAN7 ZKSCAN8 ZMAT1 ZMAT2 ZMAT3 ZMAT4 ZMAT5 ZMIZ1 ZMIZ2 ZMPSTE24 ZMYM1 ZMYM2 ZMYM3 ZMYM4 ZMYM5 ZMYM6 ZMYND10
ZMYND11 ZMYND12 ZMYND19 ZMYND8 ZNF100 ZNF101 ZNF106 ZNF107 ZNF112 ZNF114 ZNF117 ZNF12 ZNF121 ZNF124 ZNF132 ZNF133 ZNF134 ZNF135 ZNF136 ZNF138 ZNF14 ZNF140 ZNF141 ZNF142 ZNF143
ZNF146 ZNF148 ZNF154 ZNF155 ZNF16 ZNF160 ZNF165 ZNF169 ZNF17 ZNF174 ZNF175 ZNF177 ZNF18 ZNF180 ZNF181 ZNF182 ZNF184 ZNF185 ZNF189 ZNF19 ZNF195 ZNF197 ZNF2 ZNF20 ZNF200
ZNF202 ZNF205 ZNF207 ZNF208 ZNF211 ZNF212 ZNF213 ZNF214 ZNF215 ZNF217 ZNF219 ZNF22 ZNF221 ZNF222 ZNF223 ZNF226 ZNF227 ZNF229 ZNF23 ZNF230 ZNF232 ZNF235 ZNF236 ZNF239 ZNF24
ZNF248 ZNF25 ZNF250 ZNF251 ZNF254 ZNF256 ZNF257 ZNF263 ZNF264 ZNF266 ZNF267 ZNF268 ZNF273 ZNF274 ZNF275 ZNF276 ZNF277 ZNF28 ZNF280B ZNF280C ZNF280D ZNF281 ZNF282 ZNF286A ZNF287
ZNF292 ZNF3 ZNF30 ZNF300 ZNF302 ZNF304 ZNF317 ZNF318 ZNF319 ZNF32 ZNF320 ZNF322 ZNF324 ZNF326 ZNF329 ZNF331 ZNF333 ZNF334 ZNF335 ZNF337 ZNF33A ZNF33B ZNF34 ZNF341 ZNF343
ZNF345 ZNF346 ZNF347 ZNF35 ZNF354A ZNF354B ZNF354C ZNF358 ZNF362 ZNF366 ZNF37A ZNF382 ZNF383 ZNF384 ZNF385A ZNF385B ZNF385D ZNF391 ZNF394 ZNF395 ZNF396 ZNF397 ZNF398 ZNF404 ZNF407
ZNF408 ZNF41 ZNF410 ZNF414 ZNF415 ZNF416 ZNF417 ZNF418 ZNF419 ZNF420 ZNF423 ZNF425 ZNF426 ZNF428 ZNF429 ZNF43 ZNF430 ZNF431 ZNF433 ZNF436 ZNF438 ZNF439 ZNF44 ZNF440 ZNF441
ZNF442 ZNF443 ZNF444 ZNF445 ZNF446 ZNF449 ZNF45 ZNF451 ZNF460 ZNF461 ZNF462 ZNF467 ZNF468 ZNF470 ZNF471 ZNF473 ZNF48 ZNF480 ZNF483 ZNF484 ZNF485 ZNF487 ZNF488 ZNF490 ZNF493
ZNF496 ZNF500 ZNF501 ZNF502 ZNF503 ZNF506 ZNF507 ZNF510 ZNF511 ZNF512 ZNF512B ZNF513 ZNF514 ZNF516 ZNF517 ZNF518B ZNF519 ZNF521 ZNF524 ZNF525 ZNF526 ZNF527 ZNF528 ZNF529 ZNF530
ZNF532 ZNF536 ZNF540 ZNF543 ZNF544 ZNF546 ZNF547 ZNF548 ZNF549 ZNF550 ZNF551 ZNF552 ZNF554 ZNF555 ZNF557 ZNF558 ZNF559 ZNF561 ZNF562 ZNF563 ZNF565 ZNF566 ZNF567 ZNF568 ZNF569
ZNF57 ZNF570 ZNF571 ZNF572 ZNF573 ZNF574 ZNF576 ZNF577 ZNF579 ZNF580 ZNF581 ZNF582 ZNF583 ZNF584 ZNF585A ZNF585B ZNF586 ZNF587 ZNF589 ZNF592 ZNF593 ZNF594 ZNF595 ZNF596 ZNF597
ZNF598 ZNF599 ZNF600 ZNF605 ZNF606 ZNF607 ZNF608 ZNF609 ZNF610 ZNF611 ZNF613 ZNF614 ZNF615 ZNF616 ZNF618 ZNF619 ZNF620 ZNF621 ZNF622 ZNF623 ZNF624 ZNF626 ZNF627 ZNF629 ZNF630
ZNF638 ZNF639 ZNF641 ZNF644 ZNF646 ZNF648 ZNF649 ZNF652 ZNF653 ZNF654 ZNF655 ZNF658 ZNF66 ZNF662 ZNF664 ZNF665 ZNF667 ZNF669 ZNF670 ZNF671 ZNF672 ZNF674 ZNF675 ZNF676 ZNF677
ZNF678 ZNF680 ZNF681 ZNF682 ZNF684 ZNF687 ZNF688 ZNF689 ZNF69 ZNF691 ZNF692 ZNF696 ZNF697 ZNF699 ZNF7 ZNF70 ZNF700 ZNF701 ZNF703 ZNF704 ZNF706 ZNF707 ZNF708 ZNF709 ZNF71
ZNF710 ZNF711 ZNF714 ZNF717 ZNF721 ZNF736 ZNF738 ZNF74 ZNF740 ZNF746 ZNF747 ZNF749 ZNF750 ZNF75A ZNF75D ZNF76 ZNF763 ZNF764 ZNF765 ZNF766 ZNF768 ZNF77 ZNF770 ZNF772 ZNF773
ZNF774 ZNF775 ZNF776 ZNF777 ZNF778 ZNF780A ZNF780B ZNF781 ZNF782 ZNF783 ZNF784 ZNF785 ZNF786 ZNF787 ZNF789 ZNF79 ZNF790 ZNF791 ZNF792 ZNF793 ZNF799 ZNF8 ZNF800 ZNF804A ZNF804B
ZNF805 ZNF808 ZNF81 ZNF813 ZNF814 ZNF816 ZNF821 ZNF823 ZNF827 ZNF83 ZNF830 ZNF835 ZNF836 ZNF837 ZNF839 ZNF841 ZNF844 ZNF845 ZNF846 ZNF85 ZNF852 ZNF860 ZNF862 ZNF875 ZNF879
ZNF880 ZNF891 ZNF90 ZNF91 ZNF92 ZNF93 ZNF98 ZNFX1 ZNG1A ZNG1B ZNG1E ZNG1F ZNHIT1 ZNHIT3 ZNHIT6 ZNRD2 ZNRF1 ZNRF2 ZNRF3 ZNRF4 ZP3 ZPR1 ZRANB1 ZRANB2 ZRANB3
ZRSR2 ZRSR2P1 ZSCAN12 ZSCAN16 ZSCAN18 ZSCAN2 ZSCAN21 ZSCAN22 ZSCAN23 ZSCAN25 ZSCAN29 ZSCAN30 ZSCAN31 ZSCAN32 ZSCAN5A ZSCAN5B ZSCAN9 ZSWIM1 ZSWIM3 ZSWIM4 ZSWIM5 ZSWIM6 ZSWIM7 ZSWIM8 ZSWIM9
ZUP1 ZW10 ZWILCH ZWINT ZXDA ZXDB ZXDC ZYG11A ZYG11B ZYX ZZEF1 ZZZ3
